Organism: Homo sapiens
Source: RegNetwork

Targets (6):
SMN1, RPL26, ASCL1, FARSA, PRMT1, BMPR2

Regulator: HNRNPR (heterogeneous nuclear ribonucleoprotein R)
